Organism: Rattus norvegicus
Source: miEAA, miRWalk GO mature

microRNAs (1):
- rno-miR-34a-5p

microRNA set: GO0060253 negative regulation of glial cell proliferation
